Organism: Homo sapiens
Source: ChEA3 tissue library, retina
Content: genes co-expressed with the factor in samples of this tissue

Co-expressed genes (300):
ORAI3 EFEMP2 FZD2 TNS3 TTYH3 LOXL1 SMPD1 COPZ2 MARVELD1 NEK6 CHST14 GALNT10 B3GNT9 CHPF2 TP53I3 LRP10 ABCC1 SERPINH1 FZD6 ANTXR1 MXRA8 GGN GBA1 CAP2 MMP14
TBC1D2B CD81 TM9SF1 SLC38A10 PDGFRB PLPPR2 TMEM256-PLSCR3 P3H3 SKI GPX8 B4GALT1 TMEM214 SDF4 KDELR2 LTBP3 TMED9 C1QTNF12 XKR8 BCAR1 SLC12A4 CTF1 DNASE1L1 VASN GLIS2 SHISA4
CD164 BMP1 CYB5R3 NACC2 WBP1L SCARF2 MAN2B2 PTK7 SORBS3 INPPL1 CRTAP TCTN3 ZNF628 STX4 PXDN SLC10A3 PLXNB3 AKT1S1 SLC35C1 C5orf15 RRBP1 INF2 SURF4 AC018755.16 MXD4
SLC39A13 LMF2 RNF224 FAM234A SHB NTN4 ABL1 DCTD NINJ1 DAP LIMK1 RHBDF1 SH3GL1 CDC42EP1 BCKDK CHPF ZNF579 CTSD EFNA4 LZTS2 GALNT2 DMRTA1 SEPTIN9 CASTOR1 POFUT2
ITGA7 PIK3R2 NECTIN2 DDOST SLC38A12 VKORC1 DHX58 HPS1 SLC39A7 RP11-295K3.1 TNFRSF1A LMAN2 NID2 RAVER1 DGKQ PLEKHA2 LDLRAD2 B3GALT6 PLOD1 JOSD2 SYDE1 ANXA5 KIAA2013 PDGFC VEPH1
HDAC10 TGFB1 NUDT18 UNC93B1 ARF4 TXNDC5 PTTG1IP SCAMP2 CBLN3 ZNF837 PPARD CPTP LAMB1 TSPAN4 QSOX1 CERCAM EHD2 GLMP MBOAT7 SIX5 TMEM129 SEMA3C SLC75A1 COL8A1 GPC1
MAN2B1 PIGT FSTL1 FAH MGAT4B TMEM115 TIMP2 AP2M1 NAGS PTPN1 ARHGAP1 PARVA LOX ZDHHC16 NCKAP5L SELENON C1RL AC024592.12 PCDHGB5 MOGS LAPTM4A TM2D2 RNPEPL1 RAB5C NACC1
DAG1 TAX1BP3 KCTD11 CTSB TSPO ARHGDIA HSPB1 PRKCSH CSF1 MOSPD3 SNX33 FUT8 NFIX PTPA IDUA LRFN3 ZBTB47 TMEM184B FZD1 FKBP10 RAB34 ZDHHC1 CD276 NHSL3 HOMER3
PPIB TRAM2 ATP6V0E1 C11orf68 MAN1B1 ANXA11 SPARC IGFBP7 SPSB1 P3H1 SLC66A1LP ITGB5 ELOVL1 LEPROT NME4 FUCA2 SSPN MCU SLC35B2 SUSD5 TMEM150A ADAM9 SUGCT IL17RC GLB1
MEGF8 FBXL9P MVP COMT B4GALT7 SERTAD3 TMEM185B SLC67A1 PML CMC4 PARP3 FHL3 FURIN SF3A2 TPI1P2 CD99 FBN1 PLPP4 MAPKAPK2 YIPF2 AMOTL1 NUCB1 RAB32 LAYN ARPC4
SUMF2 TSTD3P RP11-565P22.6 GIPC1 ZBTB42 AC112497.1 MICALL2 GALNT1 ARHGAP23 CNN2 KIF1C EFEMP1 PDLIM5 ABCD1 RELA DNAJC30 SCAF1 TMEM240 GJA1 EXT2 MBD3 DEGS1 TRIP6 CD151 FOXD1
C1GALT1C1 ZYX PDLIM7 HEXA F2R PYROXD2 IVD RFX1 DOK1 RWDD2B TM7SF3 GNAI2 C11orf24 TMEM179B BET1L PI4K2A CHST3 PLXNB2 SGMS2 PPIC MED15 ABC13-48559800H2.1 MYL9 SLC35E4 REEP3

Transcription factor: ZNF503 (zinc finger protein 503)
